Organism: Homo sapiens
Source: Enrichr library Transcription Factor PPIs
Set type: proteins that physically interact with the named protein or belong to its complex

Genes (137):
- ACP1 (acid phosphatase 1)
- AIRE (autoimmune regulator)
- APC (APC regulator of Wnt signaling pathway)
- APC2 (APC regulator of Wnt signaling pathway 2)
- ATM (ATM serine/threonine kinase)
- ATRX (ATRX chromatin remodeler)
- BECN1 (beclin 1)
- BMS1 (BMS1 ribosome biogenesis factor)
- BTS1
- BUB3 (BUB3 mitotic checkpoint protein)
- CAMKK2 (calcium/calmodulin dependent protein kinase kinase 2)
- CASP1 (caspase 1)
- CASP4 (caspase 4)
- CBX4 (chromobox 4)
- CCT2 (chaperonin containing TCP1 subunit 2)
- CCT3 (chaperonin containing TCP1 subunit 3)
- CCT8 (chaperonin containing TCP1 subunit 8)
- CDCA5 (cell division cycle associated 5)
- CDK2 (cyclin dependent kinase 2)
- CDK4 (cyclin dependent kinase 4)
- CDK8 (cyclin dependent kinase 8)
- CEP63 (centrosomal protein 63)
- CHD1 (chromodomain helicase DNA binding protein 1)
- CHL1 (cell adhesion molecule L1 like)
- COG2 (component of oligomeric golgi complex 2)
- COPS5 (COP9 signalosome subunit 5)
- COPS6 (COP9 signalosome subunit 6)
- CSNK2A1 (casein kinase 2 alpha 1)
- CSNK2A2 (casein kinase 2 alpha 2)
- CTCF (CCCTC-binding factor)
- CUL2 (cullin 2)
- CUL3 (cullin 3)
- DISC1 (DISC1 scaffold protein)
- DPYD (dihydropyrimidine dehydrogenase)
- DSN1 (DSN1 component of MIS12 kinetochore complex)
- EAPP (E2F associated phosphoprotein)
- EEF1AKMT3 (EEF1A lysine methyltransferase 3)
- EPRS1 (glutamyl-prolyl-tRNA synthetase 1)
- FBXO25 (F-box protein 25)
- FBXO6 (F-box protein 6)
- FCP1 (F-cell production 1)
- FEZ1 (fasciculation and elongation protein zeta 1)
- FEZ2 (fasciculation and elongation protein zeta 2)
- FRS2 (fibroblast growth factor receptor substrate 2)
- HDAC2 (histone deacetylase 2)
- HDAC5 (histone deacetylase 5)
- HDGF (heparin binding growth factor)
- HNRNPM (heterogeneous nuclear ribonucleoprotein M)
- HORMAD1 (HORMA domain containing 1)
- IFT54 (intraflagellar transport 54)
- KIFAP3 (kinesin associated protein 3)
- MAGED1 (MAGE family member D1)
- MCC (MCC regulator of Wnt signaling pathway)
- MCM5 (minichromosome maintenance complex component 5)
- MDM2 (MDM2 proto-oncogene)
- MECP2 (methyl-CpG binding protein 2)
- MED7 (mediator complex subunit 7)
- MOB2 (MOB kinase activator 2)
- MRC1 (mannose receptor C-type 1)
- MXD1 (MAX dimerization protein 1)
- MXD3 (MAX dimerization protein 3)
- MXD4 (MAX dimerization protein 4)
- MXI1 (MAX interactor 1, dimerization protein)
- MYC (MYC proto-oncogene, bHLH transcription factor)
- NAB2 (NGFI-A binding protein 2)
- NEDD8 (NEDD8 ubiquitin like modifier)
- NEK6 (NIMA related kinase 6)
- NIPBL (NIPBL cohesin loading factor)
- NMT1 (N-myristoyltransferase 1)
- NOP2 (NOP2 nucleolar protein)
- NOTCH1 (notch receptor 1)
- NRDC (nardilysin convertase)
- NSL1 (NSL1 component of MIS12 kinetochore complex)
- NSMCE2 (NSE2 SUMO ligase component of SMC5/6 complex)
- NUF2 (NUF2 component of NDC80 kinetochore complex)
- NUMA1 (nuclear mitotic apparatus protein 1)
- ORC2 (origin recognition complex subunit 2)
- ORC5 (origin recognition complex subunit 5)
- PAXIP1 (PAX interacting protein 1)
- PDA1 (Patent ductus arteriosus, susceptibility to)
- PDS5A (PDS5 cohesin associated factor A)
- PDS5B (PDS5 cohesin associated factor B)
- PMS1 (PMS1 homolog 1, mismatch repair system component)
- POLR2A (RNA polymerase II subunit A)
- POP4 (POP4 ribonuclease P/MRP subunit)
- PRKDC (protein kinase, DNA-activated, catalytic subunit)
- PWP2 (PWP2 small subunit processome component)
- RAD1 (RAD1 checkpoint DNA exonuclease)
- RAD21 (RAD21 cohesin complex component)
- RAE1 (ribonucleic acid export 1)
- REC8 (REC8 meiotic cohesin complex component)
- RFC5 (replication factor C subunit 5)
- RPGR (retinitis pigmentosa GTPase regulator)
- RPL3 (ribosomal protein L3)
- RPL30 (ribosomal protein L30)
- RPL5 (ribosomal protein L5)
- SCD5 (stearoyl-CoA desaturase 5)
- SERPING1 (serpin family G member 1)
- SFI1 (SFI1 centrin binding protein)
- SFPQ (splicing factor proline and glutamine rich)
- SHQ1 (SHQ1, H/ACA ribonucleoprotein assembly factor)
- SLU7 (spliceosome associated SLU7)
- SMARCA5 (SNF2 related chromatin remodeling ATPase 5)
- SMARCAD1 (SNF2 related chromatin remodeling ATPase with DExD box 1)
- SMC1A (structural maintenance of chromosomes 1A)
- SMC1B (structural maintenance of chromosomes 1B)
- SMC2 (structural maintenance of chromosomes 2)
- SMC4 (structural maintenance of chromosomes 4)
- SRRM1 (serine and arginine repetitive matrix 1)
- SSU72 (SSU72 homolog, RNA polymerase II CTD phosphatase)
- STAG1 (STAG1 cohesin complex component)
- STAG2 (STAG2 cohesin complex component)
- STAG3 (STAG3 cohesin complex component)
- SUMO2 (small ubiquitin like modifier 2)
- SUPT5H (SPT5 homolog, DSIF elongation factor subunit)
- SYCP2 (synaptonemal complex protein 2)
- SYCP3 (synaptonemal complex protein 3)
- SYF2 (SYF2 pre-mRNA splicing factor)
- TAF11 (TATA-box binding protein associated factor 11)
- TAF12 (TATA-box binding protein associated factor 12)
- TAF13 (TATA-box binding protein associated factor 13)
- TAT (tyrosine aminotransferase)
- TCP1 (t-complex 1)
- TERF2 (telomeric repeat binding factor 2)
- TTI1 (TELO2 interacting protein 1)
- TUBB (tubulin beta class I)
- UBC (ubiquitin C)
- UBD (ubiquitin like modifier D)
- UBR1 (ubiquitin protein ligase E3 component n-recognin 1)
- URB1 (URB1 ribosome biogenesis factor)
- USO1 (USO1 vesicle transport factor)
- USP13 (ubiquitin specific peptidase 13)
- UTP20 (UTP20 small subunit processome component)
- WAPL (WAPL cohesin release factor)
- WFDC5 (WAP four-disulfide core domain 5)
- WRAP73 (WD repeat containing, antisense to TP73)
- ZNF91 (zinc finger protein 91)

Set: SMC3
